Organism: Mus musculus
Source: Alliance of Genome Resources disease annotations
Evidence codes: IEA electronic annotation

Associated genes (52):
- Abo (ABO, alpha 1-3-N-acetylgalactosaminyltransferase and alpha 1-3-galactosyltransferase): implicated via orthology, IEA based on ABO (Hsa)
- Cat (catalase): implicated via orthology, IEA based on CAT (Hsa)
- Ccr5 (C-C motif chemokine receptor 5): implicated via orthology, IEA based on CCR5 (Hsa)
- Cd209a (CD209a antigen): marker via orthology, IEA based on CD209 (Hsa)
- Cd209b (CD209b antigen): marker via orthology, IEA based on CD209 (Hsa)
- Cd209c (CD209c antigen): marker via orthology, IEA based on CD209 (Hsa)
- Cd209d (CD209d antigen): marker via orthology, IEA based on CD209 (Hsa)
- Cd209e (CD209e antigen): marker via orthology, IEA based on CD209 (Hsa)
- Cd274 (CD274 antigen): marker via orthology, IEA based on CD274 (Hsa)
- Crp (C-reactive protein, pentraxin-related): marker via orthology, IEA based on CRP (Hsa)
- Csf2 (colony stimulating factor 2 (granulocyte-macrophage)): implicated via orthology, IEA based on CSF2 (Hsa)
- Duox1 (dual oxidase 1): marker via orthology, IEA based on DUOX1 (Hsa)
- H2-D1 (histocompatibility 2, D region locus 1): marker via orthology, IEA based on HLA-G (Hsa)
- H2-Eb1 (histocompatibility 2, class II antigen E beta): implicated via orthology, IEA based on HLA-DRB1 (Hsa)
- H2-Eb2 (histocompatibility 2, class II antigen E beta2): implicated via orthology, IEA based on HLA-DRB1 (Hsa)
- H2-K1 (histocompatibility 2, K1, K region): marker via orthology, IEA based on HLA-G (Hsa)
- H2-L (histocompatibility 2, D region locus L): marker via orthology, IEA based on HLA-G (Hsa)
- H2-Q1 (histocompatibility 2, Q region locus 1): marker via orthology, IEA based on HLA-G (Hsa)
- H2-Q10 (histocompatibility 2, Q region locus 10): marker via orthology, IEA based on HLA-G (Hsa)
- H2-Q2 (histocompatibility 2, Q region locus 2): marker via orthology, IEA based on HLA-G (Hsa)
- H2-Q4 (histocompatibility 2, Q region locus 4): marker via orthology, IEA based on HLA-G (Hsa)
- H2-Q6 (histocompatibility 2, Q region locus 6): marker via orthology, IEA based on HLA-G (Hsa)
- H2-Q7 (histocompatibility 2, Q region locus 7): marker via orthology, IEA based on HLA-G (Hsa)
- H2-Q8 (histocompatibility 2, Q region locus 8): marker via orthology, IEA based on HLA-G (Hsa)
- H2-T23 (histocompatibility 2, T region locus 23): marker via orthology, IEA based on HLA-G (Hsa)
- Hbb-b1 (hemoglobin, beta adult major chain): implicated via orthology, IEA based on HBB (Hsa)
- Hbb-b2 (hemoglobin, beta adult minor chain): implicated via orthology, IEA based on HBB (Hsa)
- Hbb-bh2 (hemoglobin beta, bh2): implicated via orthology, IEA based on HBB (Hsa)
- Hbb-bs (hemoglobin, beta adult s chain): implicated via orthology, IEA based on HBB (Hsa)
- Hbb-bt (hemoglobin, beta adult t chain): implicated via orthology, IEA based on HBB (Hsa)
- Ifitm1 (interferon induced transmembrane protein 1): implicated via orthology, IEA based on IFITM3 (Hsa)
- Ifitm2 (interferon induced transmembrane protein 2): implicated via orthology, IEA based on IFITM3 (Hsa)
- Ifitm3 (interferon induced transmembrane protein 3): implicated via orthology, IEA based on IFITM3 (Hsa)
- Ifitm6 (interferon induced transmembrane protein 6): implicated via orthology, IEA based on IFITM3 (Hsa)
- Ifitm7 (interferon induced transmembrane protein 7): implicated via orthology, IEA based on IFITM3 (Hsa)
- Il13 (interleukin 13): marker via orthology, IEA based on IL13 (Hsa)
- Il15 (interleukin 15): implicated via orthology, IEA based on IL15 (Hsa)
- Il1rn (interleukin 1 receptor antagonist): marker via orthology, IEA based on IL1RN (Hsa) | implicated via orthology, IEA based on IL1RN (Hsa)
- Il2 (interleukin 2): marker via orthology, IEA based on IL2 (Hsa)
- Il27 (interleukin 27): marker via orthology, IEA based on IL27 (Hsa)
- Kir3dl1 (killer cell immunoglobulin-like receptor, three domains, long cytoplasmic tail, 1): implicated via orthology, IEA based on KIR3DS1 (Hsa)
- Kir3dl2 (killer cell immunoglobulin-like receptor, three domains, long cytoplasmic tail, 2): implicated via orthology, IEA based on KIR3DS1 (Hsa)
- Mx1 (MX dynamin-like GTPase 1): implicated via orthology, IEA based on MX1 (Hsa)
- Mx2 (MX dynamin-like GTPase 2): implicated via orthology, IEA based on MX1 (Hsa)
- Ppia (peptidylprolyl isomerase A): implicated via orthology, IEA based on PPIA (Hsa)
- Saa1 (serum amyloid A 1): marker via orthology, IEA based on SAA1 (Hsa)
- Saa2 (serum amyloid A 2): marker via orthology, IEA based on SAA1 (Hsa)
- Saa3 (serum amyloid A 3): marker via orthology, IEA based on SAA1 (Hsa)
- Sftpd (surfactant associated protein D): implicated via orthology, IEA based on Sftpd (Rno)
- Tlr2 (toll-like receptor 2): marker via orthology, IEA based on TLR2 (Hsa)
- Tnf (tumor necrosis factor): marker via orthology, IEA based on TNF (Hsa)
- Tnfrsf1a (tumor necrosis factor receptor superfamily, member 1a): marker via orthology, IEA based on TNFRSF1A (Hsa)

Further genes annotated to more specific terms (4):
- Pik3cg (phosphatidylinositol-4,5-bisphosphate 3-kinase catalytic subunit gamma)
- Ptgs2 (prostaglandin-endoperoxide synthase 2)
- Ace2 (angiotensin converting enzyme 2)
- Aicda (activation-induced cytidine deaminase)

Disease: influenza
A viral infectious disease that results in infection, located in respiratory tract, has material basis in Influenzavirus A (Alphainfluenzavirus), has material basis in Influenzavirus B (Betainfluenzavirus), or has material basis in Influenzavirus C (Gammainfluenzavirus), which are transmitted by droplet spread of oronasal secretions during coughing, sneezing, or talking from an infected person. It is a highly contagious disease that affects birds and mammals and has symptom chills, has symptom fever, has symptom sore throat, has symptom runny nose, has symptom muscle pains, has symptom severe headache, has symptom cough, and has symptom weakness.
Identifier: DOID:8469
Synonyms: flu; grippe; influenza with non-respiratory manifestation; influenza with other manifestations
Parent terms: is a respiratory system disease; is a Orthomyxoviridae Infections
Child terms with annotated genes: swine influenza (2); avian influenza (4)
